Gene list: SU-DHL-5
Species: Homo sapiens
Database: Enrichr library DepMap WG CRISPR Screens Sanger CellLines 2019
Set type: genes whose CRISPR knockout reduces the fitness of a cancer cell line
Resource: https://depmap.org/

Genes (810):
AAGAB, AARS2, ACACA, ACIN1, ACLY, ACSL4, ACTB, ACTR1A, ACTR3, ADAT2, ADAT3, ADIPOR2, AGAP6, AGTR2, AHCY, AIFM2, AIRIM, AK2, AK4, AKT2, ALG13, AMBRA1, AMD1, ANKRD40, ANLN,
ANP32B, AP1S2, APC, APEX2, ARF3, ARF6, ARFRP1, ARHGAP11A, ARHGAP11B, ARHGAP19, ARHGEF35, ARL4A, ARL8B, ARNT, ARPC2, ARRB1, ASCC3, ASH2L, ATF6, ATIC, ATP1B3, ATP2B1, ATP5F1C, ATP5MGL, ATP5PB,
ATP5PD, ATP5PO, ATP6AP1L, AURKAIP1, AVEN, AZGP1, AZIN1, BAP1, BARD1, BCL6, BCS1L, BNIP3, BRD2, BRD8, BRMS1L, BSPH1, BTAF1, BTF3, CAND1, CAP1, CASTOR3P, CCAR1, CCDC144A, CCDC144NL, CCDC32,
CCDC77, CCDC86, CCDC90B, CD19, CD27, CD3D, CD79B, CD81, CD8B, CDAN1, CDIN1, CDIP1, CDIPT, CDK6, CDS2, CEP44, CEP55, CEPT1, CFAP20, CFDP1, CFL1, CHCHD3, CHD4, CHKA, CHM,
CHORDC1, CHST11, CHTF8, CHUK, CIMAP3, CIP2A, CIRSR, CIT, CLASRP, CLDN6, CLEC18B, CLTA, CMC1, CMTM6, CMTR1, CMTR2, CNEP1R1, CNOT1, CNOT4, COA5, COMMD3, COMMD5, COQ4, CORO6, COX10,
COX19, COX20, COX4I1, COX5B, COX6C, COX7C, CPOX, CPSF4, CRIPT, CRIPTO, CRLS1, CS, CSF3, CSTF2, CTAG1B, CTBP1, CTDNEP1, CTU1, CWC25, CXCL2, CXXC1, CYB561A3, CYB5B, CYC1, CYCS,
CYP2C9, DAP, DAXX, DAZAP1, DCLK3, DCPS, DDA1, DDIAS, DDX28, DDX3X, DDX51, DDX55, DEFB103B, DEFB105B, DEFB128, DEFB129, DEFB4B, DHODH, DHPS, DHX33, DHX35, DIS3, DIS3L, DLD, DLST,
DNAAF10, DNAJC11, DNLZ, DNM1L, DNMT1, DOHH, DOLK, DPAGT1, DPPA3, DPY30, DRG1, DROSHA, DSCC1, DUSP12, E4F1, EBF1, EED, EEF1G, EFR3A, EIF3H, EIF3L, EIF4G1, EIF4H, ELF2, ELP2,
EMC1, EMC2, EMC3, EMC7, ENTPD7, EP300, EP400, EPS15L1, ERCC1, ERCC4, ETNK1, EXOC2, EXOC6, EXOC8, EZH2, FAAP100, FAF2, FAM168A, FAM181A, FAM204A, FAM216B, FAM25A, FAM50A, FAM76A, FAM86C1P,
FAM91A1, FANCA, FANCB, FANCC, FANCD2, FANCE, FANCI, FANCL, FAR2, FARS2, FCGR1A, FDX1, FDXR, FECH, FEN1, FEZ1, FH, FIRRM, FIS1, FLII, FNTB, FOCAD, FPGS, FRG2B, FRG2C,
FXN, FXYD6, G3BP2, GABPB1, GADD45GIP1, GAPDH, GAPVD1, GATAD2A, GATB, GATC, GBP5, GCLC, GCLM, GCSH, GDI2, GEMIN2, GEN1, GET3, GET4, GFM1, GFPT1, GLRX5, GLS, GMNN, GNB1,
GNB1L, GPC2, GPHRA, GPX4, GSS, GTF2H2, GTF2H3, GTF2IRD2, GTF2IRD2B, GTF3C3, GTF3C4, GTF3C5, GYPE, H2BC21, H2BC26, H3C11, HBS1L, HCCS, HDAC1, HEMK2, HENMT1, HIGD1A, HIGD2A, HIKESHI, HLA-DRB1,
HMGN2, HNRNPA1, HNRNPA1L2, HNRNPA2B1, HNRNPM, HSCB, HSD17B10, HSP90B1, HSPD1, HUS1, HYOU1, IDH3A, IFNA4, IFNL2, IFTAP, IL12A, IMMT, IMPDH2, INTS10, INTS13, IPO9, IQCB1, ISCA1, ISCA2, ISY1-RAB43,
ITSN2, JPT1, KAT5, KCNQ5, KCTD9, KGD4, KIAA1143, KIDINS220, KIF14, KLRC2, KMT2D, KPNA2, KRABD4, KRT81, KRTAP10-12, KRTAP12-4, KRTAP19-6, KRTAP5-5, LAGE3, LAMTOR2, LARS2, LCE2B, LCN1, LDLRAP1, LEO1,
LIAS, LIG1, LILRA6, LIN54, LIPT1, LIPT2, LPCAT3, LRP8, LRPPRC, LRRIQ1, LSM10, LSM12, LTF, LY75-CD302, MAD2L1BP, MAPK9, MARCHF5, MATR3, MAU2, MBNL1, MBTPS1, MBTPS2, MCAT, MCL1, MCMBP,
MCPH1, MDM4, MED29, MEF2B, MEIG1, METTL1, METTL17, METTL5, MGAT1, MINDY1, MIOS, MIS18BP1, MIX23, MLST8, MMAA, MMGT1, MMS19, MOB1B, MPHOSPH6, MPPE1, MPRIP, MRE11, MRM2, MRPL10, MRPL11,
MRPL12, MRPL13, MRPL14, MRPL15, MRPL16, MRPL17, MRPL20, MRPL21, MRPL23, MRPL24, MRPL27, MRPL28, MRPL3, MRPL30, MRPL32, MRPL33, MRPL35, MRPL37, MRPL38, MRPL39, MRPL41, MRPL43, MRPL44, MRPL45, MRPL46,
MRPL47, MRPL48, MRPL50, MRPL52, MRPL53, MRPL54, MRPL55, MRPL57, MRPS11, MRPS12, MRPS17, MRPS18A, MRPS18C, MRPS22, MRPS24, MRPS25, MRPS26, MRPS27, MRPS28, MRPS31, MRPS33, MRPS34, MRPS35, MRPS5, MRPS6,
MST1, MSTO1, MT1B, MTCH2, MTERF4, MTG1, MTG2, MTHFD1, MTPAP, MUL1, MVD, MYB, MYH9, MYL12A, MYOT, NAA25, NAA30, NAA35, NAE1, NAMPT, NARS2, NDC1, NDOR1, NDRG3, NDUFA13,
NDUFA5, NELFA, NELFE, NFE2L3, NFU1, NGRN, NHLRC2, NIT2, NMI, NMNAT1, NMT1, NOC4L, NOLC1, NONO, NOP2, NOP53, NRBF2, NSMCE1, NSMCE2, NSMCE3, NSMCE4A, NSUN4, NUCB2, NUDCD3, NUMA1,
NUTM2F, NXF2B, OCIAD1, OGDH, OIP5, OLA1, ORC5, OXSM, P2RY10, PA2G4, PAF1, PALMD, PARP15, PARS2, PAXBP1, PCNP, PDCD5, PDCL3, PDE11A, PFAS, PFDN1, PFDN4, PFDN5, PFN1, PGAM1,
PGBD3, PGK1, PGM3, PGS1, PICALM, PIK3C3, PIN4, PITRM1, PLA2G10, PLAC1, PMM2, PNISR, PNKP, PNMA6A, POLG2, POLR1D, POLR1E, POLR1G, POLRMT, POTEE, POU2AF1, PPA2, PPAN-P2RY11, PPCDC, PPCS,
PPIE, PPP1R14B, PPP2CA, PPP2R2A, PPP2R5E, PPP6C, PRAMEF22, PRDM10, PRKACA, PRPF39, PSAT1, PSMG1, PSTK, PTBP1, PTMA, PTMS, PTPA, PTPMT1, PUM3, R3HDM1, RAB10, RAB14, RAB1B, RAB35, RAB6C,
RAB7A, RAD9A, RANBP1, RASA4B, RASD2, RBM28, RBM48, RBSN, RCE1, RCOR1, RELB, REV3L, RFC1, RFK, RFWD3, RHOA, RICTOR, RMI1, RNF11, RNF145, RPL22L1, RPL26L1, RPL36AL, RPN1, RPN2,
RPP25L, RPUSD4, RRAGC, RTCB, RTEL1, RTRAF, RTTN, RWDD4, SAFB, SARS2, SASS6, SCAP, SCGB1C1, SCLY, SDHA, SDHB, SDHD, SEC61B, SEC62, SEC63, SEL1L, SELENOW, SEPHS2, SEPSECS, SEPTIN6,
SH3GL1, SHQ1, SINHCAF, SKAP2, SKIC2, SKIC3, SLC16A1, SLC20A1, SLC25A1, SLC25A19, SLC25A26, SLC25A38, SLC25A5, SLC4A7, SLC7A1, SLC7A11, SLF1, SLIRP, SLX4, SMAGP, SMARCD1, SMS, SNRNP48, SNRPC, SNX13,
SOD2, SOFU1, SPANXN2, SPCS1, SPRING1, SPRR1B, SRF, SRPK1, SRPRB, STK11, STN1, STX12, STX4, STXBP3, SUCLA2, SUCLG1, SUGT1, SUMO1, SUMO2, SUMO4, SUPT20H, SUPT4H1, SUZ12, SVBP, SWAP70,
SYK, TACC3, TADA1, TADA2B, TADA3, TAF13, TAF1D, TAF2, TAF5L, TAF6L, TAF8, TAMM41, TARS2, TBC1D31, TBCE, TBL1XR1, TCF3, TEDC1, TEDC2, TELO2, TFAM, TFB1M, TFB2M, TGIF2, THG1L,
THRAP3, TIMM22, TIMM29, TKT, TM2D3, TMEM230, TMEM258, TMEM41B, TMEM68, TMX2, TOMM20, TOMM70, TPI1, TPK1, TPRKB, TRA2B, TRAIP, TRIM48, TRIM61, TRMT10C, TRMT6, TRMT61A, TRNAU1AP, TRPM7, TRUB2,
TSEN15, TSEN2, TSEN34, TSEN54, TSFM, TTC19, TTC4, TTC7A, TUBE1, TUBG2, TUFM, TVP23C, TWF1, TXNDC9, TXNRD1, TYMS, UAP1, UBA3, UBE2G2, UBE2J2, UBE2K, UBE2T, UBE3D, UGP2, UQCC3,
UQCRB, UQCRC1, UQCRC2, UQCRQ, UROD, UROS, USP36, USP7, UTP23, VBP1, VCX, VCX2, VHL, VMA21, VMA22, VPS16, VPS29, VPS35, VPS37A, VPS41, VPS51, VPS72, WAC, WARS2, WDR24,
WDR48, WDR55, WDR7, WDR74, WDR83, WNK1, XAGE3, XCL1, XPO5, XRCC2, XRCC3, YARS2, YTHDF2, YWHAE, YY1, ZBTB7A, ZC3H3, ZCRB1, ZNF143, ZNF217, ZNF236, ZNF273, ZNF281, ZNF431, ZNF443,
ZNF468, ZNF559, ZNF574, ZNF587, ZNF69, ZNF705D, ZNF91, ZNF98, ZNHIT6, ZRSR2
